# TRERF1 (transcriptional regulating factor 1)

Organism: Homo sapiens
Source: ChEA3 tissue library, pancreas
Content: genes co-expressed with the factor in samples of this tissue

Co-expressed genes (300):
ARL4C, HPCAL1, ZIC5, KNL1, SLC35F2, DNAAF5, TLR6, NDE1, LMNB2, ZIC2, DNMT1, CD109, KIF11, STIL, NCAPD3, ABCD1, HOXB7, CENPI, NGEF, DUSP5P1, ATP8B3, LHX1, BUB1, ANLN, CIT,
SMC4, KIF14, DEPDC1, SBK3, BUB1B, ERCC6L, KIF23, MELK, BCORL1, NEMP1, DTL, HJURP, PLK4, SGO2, OSR2, PTPN14, RAD54B, UHRF1, BLM, KIF4A, DLX1, ARHGAP11A, CHEK1, PHLDA1, ANK1,
GPSM2, ATAD2, ECT2, TTK, RXFP4, NCAPG, HASPIN, NCAPD2, PFAS, NDC1, PRAME, ADGRE5, SHCBP1, DHFR, CBL, RACGAP1, FAM53A, POLQ, HCFC1, CKAP2L, KIF18B, NCAPH, TOP2A, ORC1, ADRA1B,
CDCA7, KIF20B, KIF15, CDCA7L, KIF2C, KIF18A, RUMY1, NCAPG2, DDIAS, MYBL1, RAD54L, EPHA2, ANKRD13B, KNTC1, MTHFD1, ADORA2B, BRIP1, SPAG5, LMNB1, KIF24, EML4, SLC7A5P1, ESPL1, SMC2, RUMY4,
SIX1, GINS1, PRR11, MCM10, CYB5B, NACC1, POGLUT3, CDC25B, CIP2A, DLGAP5, HMMR, CCNF, MCM8, C1orf226, KLHL4, RP11-565P22.6, TMPO, PXN, PYCR1, LRFN1, ABCC1, WDHD1, ITPRIPL1, FANCI, PCOLCE2,
INCENP, CCNA2, TPX2, MSH2, MYBBP1A, CKAP5, ZMYM1, E2F8, FOXK2, EGFR, SLC20A1, RUMY2, DLX4, PRC1, BRCA2, MKI67, TRIP13, ADAMTS15, SLCO4A1, NUSAP1, STAC, DSCC1, EXO1, CHAF1A, MCM4,
RP11-496I2.5, HRH1, SIGMAR1, CGAS, DNA2, DUXAP8, CEP55, PRRT4, PCNX3, PARPBP, PYGB, TACC3, GTSE1, SIX4, TOX2, KIFC1, PRKDC, TICRR, CDK1, TCFL5, FAM81A, NTN3, KIF22, E2F1, MCIDAS,
POLE, CKAP2, ACOT7, LIN9, NOC3L, VCL, BTN2A3P, TOPBP1, TYMS, MICB, SLC25A43, KPNB1, SLC1A5, UTP14A, P2RX5, ASPM, PPRC1, NFATC1, OTX1, MCM7, HFE, GNL3LP1, TFAP2A, TCOF1, ELF4,
HELLS, FOXL1, PLBD1, SPDL1, ERFE, IRAK1, C11orf68, LRP5, HOXA13, RP11-1223D19.2, MCM6, SHH, MRGBP, PAICS, VIM, GAS2L3, PABIR2, NEK2, CDCA4, ARRB1, FIGNL1, EZH2, NT5E, NUP107, AHRR,
SNX18P7, USP28, NDC80, IL9RP3, EPB41L2, C1QL4, ISL2, DHX37, CDC25A, ANXA2R, NUP155, BCAN, SEPTIN9, ORAI1, RPTOR, GEN1, IGF2BP2, CENPE, FOXD2, PPP1R9B, EME1, WNT7B, KREMEN2, DKK1, WDR62,
TEDC2, AHNAK2, MRE11, DNASE1L1, MYC, DPY19L1, ULBP3, TAF4, NF2, EN1, ENTREP3, PLK1, OSBPL1A, ESPNL, MCOLN2, AURKA, BAHCC1, RAD51, CTD-2302E22.5, SATB2, SPRY4, HENMT1, TAS1R3, INTS13, CDCA5,
WDR75, MAP7D3, MEPCE, TAF4B, TOR4A, NACC2, SPATA25, CDC45, FRMD8, CDCA8, IL31RA, EPOP, XPO6, ANAPC1, DLX2, NTSR1, PPAT, ETV5, RP11-575G13.2, RP11-686D22.3, HEATR1, ZNF217, CCDC15, CENPH, EP400
